# interleukin-20 binding

Organism: Bos taurus
Source: Gene Ontology annotations
Aspect: molecular function
Evidence codes: IBA biological aspect of ancestor; IEA electronic annotation

Binding to interleukin-20.

Genes annotated directly (2):
- IL20RA (interleukin 20 receptor subunit alpha): enables, IBA
- IL22RA1 (interleukin 22 receptor subunit alpha 1): enables, IEA

Identifier: GO:0042015
Synonyms: IL-20 binding
Parent terms: is a cytokine binding
